Organism: Homo sapiens
Source: Harmonizome dataset GO Molecular Function Annotations 2025
Set type: molecular function
Association: gene-molecular function associations from curated gene annotations
Measurement: association by literature curation

Genes (18):
ANO6 ATG9A ATG9B CLPTM1L PLSCR1 PLSCR2 PLSCR3 PLSCR4 PLSCR5 SERINC2 SERINC3 SERINC5 TMEM41B VDAC2 VMP1 XKR4 XKR8 XKR9

Set: phospholipid scramblase activity
Catalysis of the movement of phospholipids from one membrane bilayer leaflet to the other, by an ATP-independent mechanism. (Gene Ontology, GO_0017128)
Link: http://amigo.geneontology.org/amigo/term/GO:0017128
